# MOTOR NEURON ATROPHY

Organism: Homo sapiens
Source: Rat Genome Database disease ontology annotations
Evidence codes: IAGP association of genotype and phenotype

Wasting and degeneration of motor neurons causing retrogressive impairment of function or destruction of the cells that innervate an effector (muscle or glandular) tissue.

Genes annotated directly (2):
- MECP2 (methyl-CpG binding protein 2): IAGP from ClinVar PMID:32581362
- KIF1A (kinesin family member 1A): IAGP from ClinVar PMID:21820098

Further genes annotated to more specific terms (246):
ABCA7, ACTL6B, ADAM10, ADARB1, AKT1, ALS2, ANG, ANXA11, AOX1, APOE, AQP4, ATG5, ATOX1, ATXN2, BAD, BAK1, BAX, BCL2, BCL2L1, BECN1, BICD2, BID, BNIP3L, BPTF, BSG,
C19orf12, C3, C5AR1, C9orf72, CACNA1A, CALB2, CALCA, CAMK1G, CAMTA2, CASP1, CAV1, CCNF, CCR2, CCS, CD40LG, CD68, CD7, CDK5, CFAP410, CHCHD10, CHMP2B, CHRNA3, CHRNA4, CHRNB4, CLIP1,
CLU, CNTF, CREBBP, CST3, CTSD, CTSH, CYLD, DAO, DBR1, DBX1, DCTN1, DDX20, DNAJC7, DNMT3A, DPP6, DYNC1H1, EIF2AK2, ELP3, EPG5, EPO, ERBB4, ERCC6L2, ERLIN1, ESRRA, EWSR1,
FAAH2, FGF6, FIG4, FMO1, FOLH1, FOS, FUS, GABRA1, GBX2, GDI1, GDNF, GFAP, GJC2, GLE1, GLT8D1, GOT1, GRIA3, GRN, GSK3A, GSK3B, GSR, GSTP1, GSX2, HAUS7, HDAC4,
HES1, HEY1, HMGB1, HNRNPA1, HNRNPK, HRK, HSF1, IGF1R, IGF2R, INA, ISLR2, ITIH4, ITPR2, JAG1, JAGN1, JAK3, JUND, KCNJ10, KDR, KEAP1, KIF1B, KIF3C, KIF5A, KIF5C, LAT,
LCN2, LDLR, LRP12, LRRK2, MAML1, MAP1LC3A, MAP3K5, MAPK14, MATR3, MFN1, MFN2, MIR206, MIR214, MIR23A, MIR424, MIR455, MMP1, MMP2, MMP9, MOBP, MSTN, MT1A, MT1X, MT2A, MT3,
MTHFR, MTNR1A, MTREX, NEFH, NEFL, NEFM, NEK1, NFE2L2, NOS2, NOTCH1, NRF1, NRG1, OPTN, OTOG, PCDHA10, PDGFA, PENK, PFN1, PGF, PLA2G4A, PLEKHG5, PNPLA6, PON1, PON2, PON3,
PPARGC1A, PPARGC1B, PPP1R15A, PPP2R5B, PRPH, PSMC4, PTGS2, PTPRZ1, RARA, RUNX1, RXRA, SARM1, SCFD1, SEC61B, SELPLG, SERPINA3, SERPINF1, SETX, SHC1, SIGMAR1, SIRT1, SIX2, SLC11A2, SLC1A2, SLC25A16,
SLC31A1, SLC6A1, SMARCA4, SNAI1, SNCG, SOD1, SOD2, SPG11, SPG7, SPTAN1, SPTLC1, SQSTM1, SS18L1, STEAP2, STMN2, SYNE1, SYT13, TAF15, TARDBP, TBK1, TFAM, TIA1, TIAM1, TLE3, TMSB4X,
TNF, TNFRSF21, TP53, TRPM7, TTC3, TUBA4A, TXNRD1, UBB, UBQLN1, UBQLN2, UNC13A, VAPB, VCP, VDR, VEGFA, VIM, VPS54, VRK1, WNT7A, XIAP, ZNF106

Identifier: DOID:9001897
Synonyms: loss of motor neurons; motoneuron degeneration; Motor neuron degeneration
Parent terms: is a motor neuron disease
Child terms with annotated genes: amyotrophic lateral sclerosis (247); Congenital Arthrogryposis with Anterior Horn Cell Disease (1)
